Subgeniculate nucleus
Mus musculus (genes given as human orthologs), Harmonizome dataset Allen Brain Atlas Adult Mouse Brain Tissue Gene Expression Profiles

Set type: tissue
Association: gene-tissue associations by differential expression of gene across tissues
Measurement: gene expression by in situ hybridization

High expression (604):
SMAD6 PKHD1L1 RAPGEF6 MVD AP1S3 EVA1B OR8H1 LRRCC1 KCNS3 UQCRC2 WDR75 IQCH PSMD6 OR5J2 MAGEB18 TEKT3 TEX30 TELO2 VSX1 SFSWAP ADAM30 GARS1 AKAP14 CDH24 CRPPA
OR51F2 PPP2R3A LRRC38 CNKSR1 UHRF2 EHF CLDN23 NUDT17 DIO2 TPGS2 IL2RA BRI3BP ZP3 COPG1 NKAPL SLAMF1 ABCA3 HSF5 PFKFB2 SPATA4 PCSK4 EFCC1 PLB1 TIMM29 VPS28
DYTN RIPPLY2 E2F6 QRFPR ANKMY1 DLAT COG4 THPO OR7C2 KCNJ13 CASZ1 FUCA1 IRF6 SDHA CDNF PGM5 PYROXD2 NLRC3 LNX1 PNLIPRP2 XK TINF2 SLC25A51 HERC6 BBX
VPS33B MRPS24 PLIN3 CCDC82 NUP58 DDX25 TAGAP TSPYL1 MRPL1 TBC1D14 MCAT ITIH4 SLC71A2 CZIB CFAP70 MMGT1 ADORA1 AKAP8 EDARADD VEGFC SNAP23 ABCB8 WNT11 ARL6IP5 GSTM1
RAB1A VPS37B DNAJC8 PABPC1 SH3BP5 RILP ASCC2 SNX2 ZNF426 DENR TNFSF13B CHCHD5 BATF3 ST7 BOLL SPDEF SCIN RAMAC ZNF438 PAX6 CEND1 UCN3 STEAP3 ARPC5 ARHGAP1
TNMD ELP2 CRISP1 CBX1 VDAC1 RAPGEF3 VPS54 GALE CDC14B POLR3E PIR KRT12 NHLH1 MTA2 TSPAN2 ACKR3 TRNT1 ATP5PD IL27RA CDKN2A SLC2A9 EIF4G1 RUFY1 IPO7 POLR1F
EIF4A2 PRCC OSBPL9 NCF1 TSC1 MAPK8IP2 CEP15 WDR72 RRS1 PLCH1 TLR2 BMP5 SLC44A5 ARMCX2 TIPRL MINDY3 TOR4A ALOX12 CPT1C TUSC1 B9D1 BMS1 ICA1 RBPJL TMEM116
HNF4G LENEP PKP2 HIPK4 IREB2 WDR5 RIOX1 UQCRC1 RPL7 POU4F3 FOXC1 IRF2 ADCY9 FBXL21P LTV1 SYCE2 EPG5 ICAM1 PIN4 PYCR2 FKBP10 ARL1 GMNC MITD1 CECR2
LZTS2 CSRP1 KLHL2 CIB2 ZFP37 COX7A2 MYNN NKPD1 IGFALS DPH2 NIBAN1 TMEM9B IKZF2 ERCC3 MAGOHB SLC24A2 PKD2 CDH23 CEP250 CCT5 TRIP13 CD38 KISS1 COPS8 ITGA1
TRIM33 RABGAP1L KIF20A RTP2 TRIM65 CIMIP5 ZNF672 DDX46 ALDH6A1 OLIG1 MED24 USP51 MEA1 CCNE1 NSMCE3 CLDND2 PPP1R3G CCDC158 GPSM3 MLXIP SFMBT2 KCNQ2 SUMO1 TBXT TANC1
BCL9 OR8D4 SRA1 WRN ZXDC SNTG2 NCAPG FOXN2 TPRG1 EVPL TRIP4 OR9A2 IFTAP MTARC1 TRAIP FBXO11 FRZB ATL3 ITIH2 COQ8A ARIH2 RAB3A ZSWIM1 R3HCC1L NAP1L5
SACK1G HAS3 PIGM IFNG ABHD16B TMEM248 TSPAN7 SEH1L GABRA5 STAC2 PLCXD2 ACSL4 NGF TYR TCN2 CAMK1D MYH11 HDAC1 LMO7 CRLS1 WDR44 RRN3 CLPTM1L RAPGEF2 DHRS4
COMMD3 RPL31 CPNE4 AP1G1 THEM4 ALDH3A2 EDAR CD93 ARCN1 SBNO1 WNT7A SIN3B RBBP4 TSPO2 SHBG NDUFB9 KPNA3 FLAD1 ACY1 MAGEE1 ALG8 SHISAL2B BTBD7 DNM2 GPR87
MAST4 SLC10A7 SEC13 DESI1 SLC30A8 ERCC6L2 KAT2B KIFAP3 SLC36A4 RECQL5 THYN1 PRSS35 ANKRD22 AK1 EIF5A DNTTIP1 GAL3ST1 NDUFB2 EFNA4 EML4 ACTL9 AGK AMN MRPS11 RP1L1
MBTD1 DEPDC1B KBTBD2 HENMT1 MTF2 RNF43 FAM91A1 MAPK14 UGT1A1 BCORL1 SDHC TGS1 CHST6 IMP4 CPA3 DNAJC27 ASXL1 CD82 HIGD1C ATP8B2 SLC35D2 DPY19L2 PTPRG ABRA MRPS31
NPAS4 GOSR1 CFAP95 HSP90AB1 PCGF1 EZR ANXA7 AS3MT CYB561A3 OSR2 TAB2 TMEM245 WNT7B LRCH1 PRR12 ATP6V1D IPMK NXPE4 GMEB1 ZNF623 TMEM114 GALNT17 ARF4 DGKA TASOR
BORCS5 IDH3A NRP1 ZNF786 CALR PEAK1 LZTR1 SACK1F DRP2 CDK8 DCAF4 KAT7 PTCHD3 SFXN3 NDUFV2 KRT27 KLHL28 RAD21 WDR36 TTC23 MAP3K6 C1QTNF2 C2CD2 HOXD12 CCDC169-SOHLH2
P3H2 CTSF ZPLD1 CHL1 SERPINB7 USH2A PROS1 FKRP OR1S1 HSD17B4 RAP1B CNTRL CCDC60 TIPE3 EIF4G3 EEF2KMT ZNF296 CCDC28A RP2 TDRD5 NIFK ZNF622 HMGCL DUS2 MRPS17
SLC12A2 RFT1 TBC1D7 GPR50 COA5 FHIP2B ISY1-RAB43 RDH12 TTC8 SULT1C2 CARM1 YWHAQ FAM174A MOB3A TLE3 PUSL1 ZCCHC24 HSPA4 NPM3 FLOT1 RAB3IP RRP9 AQP1 ZNF35 HAPLN1
CDH19 TTC9 PRDM6 ZNF706 GPN1 NECAB2 LIPK NFKB1 UTP25 WDR64 ARID1B CHAT ULBP1 LCN2 GTF2I EFNA3 CCDC157 IFI16 CLOCK RPL18A PCDHGB3 LSAMP IAH1 STMN2 MRPS34
POPDC1 ZC3H10 PRSS36 EEPD1 GOLGA1 SPEM1 ANXA9 NBAS LBR RPS15 ADCY3 PPP1R9A PLEKHA1 CIDEC ZDHHC5 DDX20 ADCY4 PRPF19 XPO5 NCDN ARL13A SPAG6 BANF2 NAT8 CHORDC1
DCHS1 PDE11A GPR161 FIZ1 AGAP3 NLRP4 TMEM273 PRXL2C ZNF76 SEMA6A NDUFB7 AP3B2 JHY CCPG1 REEP2 OIP5 COL11A2 HSD17B12 SEPTIN9 DDR2 OR11L1 NID1 MBD1 DAZ2 OR13D1
DNAH10 SMAGP PSTPIP2 OR10P1 IFT56 VAMP2 CYCS SPAM1 CXorf65 NOS2 TEX12 FILIP1L P4HA2 BROX MTCH1 AIRIM NPAT FH CS CKAP4 CARS1 RPS25 CHCHD7 OLFML1 SMAD7
CLIC4 MYCL VPS26C CHRNA1 WDR86 RINL RSL1D1 PPP1R37 FOXI2 MFAP1 ATP6V1G2 PRRT4 TNS3 ARHGEF15 ETV2 RNF19A MANBA BAZ1B NUDCD3 CLEC4G CCL20 HOXC9 CEMIP CCDC122 NPY2R
ZCWPW2 TUT7 TAF12 RMND1

Low expression (652):
CAPSL, TMPRSS11A, PTCRA, IGSF1, ZFP82, ELF3, FTMT, ZNF2, GPX5, CD300LD, MYO15A, SPAG16, SKAP1, TNNI3, HEMGN, AFM, MMP7, FTCD, CCDC180, TVP23A, MAT1A, TEX35, NPNT, PADI4, PAH,
TNFRSF14, DKK4, BMP8A, RAB32, RPA2, PDYN, HPDL, STAMBPL1, SPAG11B, IMPDH1, GARIN5A, STK40, MAPK12, GCNT2, GRM2, CASP3, POU3F4, SMIM20, CDC50B, ASB15, RPGRIP1L, EPB41L5, DNASE1L3, SPACA3, PRKCA,
P2RY10, LTBR, ASF1B, SLPI, GJA8, TMEM117, TP53I13, CDKN1A, POLQ, SMPDL3A, LTK, SUSD3, CALML5, GPR149, RYR1, APOA1, ABCC9, DGKI, SLC9A5, KCNH5, MAP3K10, ANGPTL3, SIT1, PPIH, DNAAF9,
EMG1, ELP5, ATOH1, PUDP, GTSE1, PITPNM3, EPYC, HMGXB4, CFTR, SOWAHB, GIPC2, LAMP3, MYBL2, MOB1A, ALX1, PIP5K1B, EPO, PRKAG3, MYO10, SH2D1A, GRAP2, PDE6H, LGR6, BPI, LIN28B,
ZNF688, ENPEP, CLEC1A, ZNF711, RDH16, PTH, SULT6B1, CLEC7A, CD300LG, TMEM132D, PAK4, KASH5, HOXC11, FYB1, PROP1, RHBDL2, ZNF142, HMBS, CADM2, HS3ST1, DNAJC17, OTX1, NEU2, CYP20A1, MITF,
ZFP64, HMGB4, STYXL1, ADORA3, ACTL7B, DUSP7, EDEM1, EIF4EBP3, ART5, APOA5, FOSL1, ADORA2A, TIGD3, CSN2, WDR46, TUT1, AASS, DNAAF5, RPL3L, LGR4, IGHMBP2, ZNF879, PKP1, MTO1, KLHL10,
SEMA3A, RNF144A, FEZF1, PSMA8, TCF21, C11orf91, ZNF559-ZNF177, PATL1, GNAI3, MARCHF4, LOC101928991, RPS2, GGCX, TSGA10, COL2A1, PRAP1, DACH2, SLC9B1, PRSS41, POU4F1, CDKN3, SPECC1L, FGF23, PRMT6, HCK,
CHPT1, HM13, TATDN3, DPPA4, CEP41, GPR156, ACTBL2, RIPOR3, CYB5D1, MMP25, ALDH1A3, DDIT4L, SELE, IFT27, CPA4, SUSD2, PLP2, ZMAT2, PBDC1, MS4A13, GLIS1, EBF2, FASTKD5, PALMD, SLC7A6OS,
HOXC6, KLHL31, SH2D1B, ERVFRD-1, EMILIN2, RPAP1, PDE1C, RASAL3, CST7, SLC22A12, PNLIP, MED18, IRX3, CFAP107, LRP2BP, SUB1, HIPK3, DNAH8, AKR1B1, ZBTB24, PLCB3, FUNDC1, OR51B6, INSL5, WASF1,
HPSE2, NLRP9, CXCL3, FXYD5, CLCN1, SAXO1, RABIF, GDPD3, LBX1, PIK3AP1, ITGB5, TEX264, CCR3, FBXL7, MMP21, NME5, CHODL, ANKEF1, HPX, TIMP1, CHD1, CTNNAL1, BCL6B, GBX1, CCDC116,
ARHGAP6, EML5, CFAP77, BMP10, RC3H1, NKG7, CD80, MIA2, PSMD11, ST3GAL1, TNFSF13, KCNJ8, SHH, ZC2HC1C, KEL, LGSN, SSC5D, OR2V2, ZNF235, STKLD1, NUBP2, ZNHIT2, HMMR, NCF4, UBE2D1,
AXDND1, ZKSCAN5, OR7A17, HYPK, STK11IP, S100A9, UBASH3A, CERS5, NSUN3, ADHFE1, ISG20, E2F3, OR10Q1, COQ10B, IRGC, SF3A3, TSPAN32, NUDCD2, PROKR2, HEBP2, TRIM10, PACC1, POLR2K, IMMP2L, PPP1R1A,
HTATIP2, CD36, TULP3, PTCHD4, PCSK9, P2RY14, ITGA2, C11orf52, FOXF2, PLA1A, ATXN7L2, SLC5A2, ANKFN1, C16orf54, CLN6, PSMD8, MCM6, TSN, CALB1, MRPL24, GREM1, ATG7, TWNK, UGT2B28, PATZ1,
SURF4, GALNT12, UBR7, HOXB6, SLFN5, RNF138, HPCAL1, EDDM3B, FZD6, IGBP1, CDK2, LCN12, TICRR, XIRP1, GSTM2, TMC2, SPICE1, AGTRAP, CASR, TARM1, PGR, CD3G, SRP14, UTF1, SELL,
TOB1, CWH43, GIMAP4, ZNF3, BNIP3L, PAK6, BSDC1, MYOT, HELT, CXCR2, FIGLA, XIRP2, SFTPC, MBD4, SP2, RAC2, CNPPD1, INVS, CCDC15, IL2RG, GARNL3, RFC3, INCENP, FGF14, LDAH,
GRIK3, DHRS9, RGS9, FPGS, HDDC3, CETN3, MRTFB, APCS, NRG2, HCN3, TOR1AIP1, PTPN9, DIPK2A, LDB2, INHBE, TRIB1, LMF1, CDC25C, LAMA3, KIAA0753, HAPSTR1, GP6, FCGR2A, SPR, ITGA2B,
ADRA2A, ART4, SLC22A2, TNRC18, KLHL1, TSEN15, KREMEN1, AVPR1A, POU5F2, GRB2, ADCYAP1, PAK2, MARCHF7, OR52L1, HESX1, CTSE, SHKBP1, TMCO5A, WDR12, BRCA1, OR4C45, ADH4, TBC1D23, SYT15, LAT2,
TRAF4, PRDM9, FZD2, ZNF182, JPT1, MSANTD1, PPARA, AP1AR, SPX, CASP14, CUL4B, IFITM3, ZNF518B, PARP12, IRX4, MRPL57, MED9, PRPS1L1, FAT1, LIMA1, MIEF2, THUMPD2, PHOX2A, CCKBR, NR0B2,
MEOX2, EDN2, ATRX, DTX4, KRT75, PNMA5, JCAD, SPATA13, TTC29, CTF1, CD274, FSCN3, POLD1, SFRP4, TCOF1, RBM17, PLA2G4B, PPL, RPL14, HERC4, PLAC8, DRC3, HOXA4, XPC, ZNF266,
HYCC1, BRSK1, LIMD1, NTRK2, TMPRSS11F, FHIT, ZFAND2A, CATSPER3, SPATA9, MBD2, LRRC19, EAF2, NDUFB4, MYH7, LSP1, BRWD1, KCTD8, ATL2, FLJ22184, PDGFD, EPHB3, KBTBD12, CPNE3, SMPD2, ACAP1,
BANK1, TSTD2, NMB, AFAP1L1, NMUR2, BBOX1, SAG, KERA, G3BP1, CNNM1, NR1H4, FZD10, SEC14L2, IL10, KLHDC8B, LSM10, SMIM8, STARD10, MOSPD1, LOX, KLF7, GDF15, TMEM50A, FAM221A, TCF15,
COQ3, HOXA3, DUSP11, AXIN1, ASTN2, ASB9, USP29, AKR1D1, LY6G5C, GAREM1, ZFP90, PHC2, NFKB2, ZIC5, HES7, ZMPSTE24, TOMM40, PLEKHM1, MYL4, ZNRF1, RNF183, DCP1B, LMNA, SH2B2, GEMIN5,
FXYD7, MBD6, CFAP20DC, TGFB1, ALOX5, NHERF4, MAN2B1, TMPRSS7, GJA3, PCDHGA11, LRRD1, ACSL5, KRTCAP3, TNFRSF13C, SIM2, ANKRD27, APLF, MRPL19, DHDDS, RTL1, PHF8, PDIK1L, CALCR, PANX3, SPIDR,
NANOS3, NT5DC1, PCP4, IFT172, DUOXA2, SREBF2, FCHO2, ARID4B, AGBL2, COX15, SAMD10, PIAS2, CCNE2, CYP24A1, YPEL1, BIRC3, NUAK1, MAP3K20, TMEM121, ELMOD2, TSSK4, CIMAP1C, TGM6, CYP26B1, ARVCF,
SLC27A5, F2RL2, PLEKHA3, CD109, BMF, RNF10, MOGAT1, CHIA, INTS11, OCSTAMP, AFF4, GLCE, PJVK, EVX1, UBIAD1, CCN3, RAB29, YARS2, MINPP1, PKHD1, BPIFB3, ZNF263, ERAS, GNG4, RTN4IP1,
SSTR5, TRPM1, MMP15, ZNF775, ZCCHC3, KLHL25, DRC10, NUDT16, ZC3HC1, CNN2, HIKESHI, MROH7, HEATR6, RPL15, CABP4, ZNF516, TXNDC17, MSL3, NDNF, IFT74, SENP8, SATB1, SOX17, MYC, SLF2,
KRT34, RAD23B
